Transcription factor: ZNF485 (zinc finger protein 485)
Species: Homo sapiens
Database: ChEA3, GTEx co-expression library
Content: the 300 genes whose expression follows the factor's most closely across GTEx samples

Co-expressed genes (300):
RPF2 RSL1D1 WDR89 NIFK TSR1 BYSL TWNK POLR3D WDR3 RRS1 NOP14 POLR1G RIOK2 DPH5 COA7 REXO4 NOL10 NOL11 WDR4 NAA15 TATDN1 MRPL3 METTL2A NARS2 MIX23
WDR12 GEMIN2 DHX37 EIF3J DPH2 ABCE1 KARS1 NUFIP1 DHX33 TRIAP1 UTP14A LARS1 POLR1B GTPBP4 TIMM9 DCUN1D5 HGH1 DNAAF2 SHQ1 PITPNA-AS1 MAK16 PGBD4 PDCD2L YARS2 EIF2S2
BNIP1 MARS2 WDR43 CDV3 SMG1P6 GART CHAC2 MTERF3 FBXO22 WDCP PUS3 RRP15 EIF3A PARS2 EXOSC5 TFB2M ZSCAN21 CSNK2A1 UTP4 MTERF1 ABCF2 ANAPC1 BCCIP CCT6A TRMT10A
EPRS1 URB2 NUP37 GPATCH4 INTS13 PPAT TTI1 BMS1 PRMT5 ZCCHC4 ZRANB3 NOP16 CPSF2 CEBPZ MCPH1 WDR36 CEP20 ADSL SRFBP1 THAP1 EIF3I NOM1 DCAF13 PABPC4 NLN
ZNF84 ZNF619 PDF SLC9A7 TEFM KRR1 GRWD1 MIOS NOC3L RPAP3 NOB1 CNOT7 PNPT1 PDCD11 METTL1 PDCD2 MRPS16 TMEM186 TIMM8A PYROXD1 ZNF805 RNASEH1 POP1 IFRD2 UCK2
MED20 MRM2 FASTKD2 BRF2 EIF2S1 MRPL37 TRMT10C RPP40 MMAA ALG10 POMK PTCD2 USO1 PUS7 UFSP1 NLE1 PPAN CHAMP1 TIPRL DSCC1 SAAL1 SDAD1 ZNF79 TIGD5 MRM3
BCDIN3D RPUSD4 TFB1M GNL3 MAP10 MRPL36 METTL15 POLR1A PTRH2 UTP23 IMP4 GTPBP10 UTP20 TNPO3 ALKBH8 G3BP1 ATIC MTIF2 LIPT1 ATF1 NOA1 PGAM5 C5orf22 PHF5A SNRPE
PSMA2 PET117 FASTKD3 APOOL PLAA CCNG1 ABRAXAS2 SNHG21 PUDP FARSB ZBTB6 DENR RINT1 THTPA UBIAD1 RPAP1 HEATR1 SERBP1 GNL3L NCBP1 TMCC1-DT MTREX GNL2 QRSL1 RPUSD2
ALG11 YME1L1 MRPS17 ZNF146 ZNF765 METTL2B SLC30A6 TRMT6 UGGT1 TTC27 OGFOD1 CYB5R5 KNOP1 VRK2 MRPL9 TRMT5 KICS2 RAD23B UTP11 PRPF18 GATC LSM12 HAT1 NOPCHAP1 EIF3C
FERRY3 TRIM32 MPHOSPH10 NDC1 METTL13 HMGN3-AS1 MEMO1 DNAJC2 BEND3 DKC1 TMA16 MED1 EFTUD2 TOMM5 RBL1 BOLA2 LRPPRC RRP9 EMG1 STOML2 RRP1B ZNF480 KTN1-AS1 AIMP2 MRPS2
ZC3HC1 AIMP1 CCDC43 MTRF1 EIF2A WDR77 ZNF778 TSEN2 MTDH SENP8 TGS1 VTA1 GNPNAT1 EEF2KMT TYW2 PCGF6 NPM3 SPTY2D1 RAD50 SLC7A6OS GTPBP8 DCLRE1A NANP MRTO4 KLHL27
TIMM23B GEMIN5 LSM5 PRPF4 NUDT19 PTCD1 WDR74 ZNF749 DDX54 IARS1 PES1 RP9 ASNSD1 CCT4 NAA50 GTF3C3 ZSCAN20 CHAF1B DNAJA3 BFAR LLPH RWDD2B AIRIM ZNF324B TMEM69
